Organism: Rattus norvegicus
Source: Rat Genome Database disease ontology annotations
Evidence codes: ISO sequence orthology; ISS sequence or structural similarity

Genes annotated directly (1):
- Ltbp3 (latent transforming growth factor beta binding protein 3): ISO from CTD; ISO from OMIM; ISO from ClinVar PMID:11790802; 1 more

Disease: brachyolmia-amelogenesis imperfecta syndrome
A syndrome characterized by skeletal dysplasia (broad ilia, elongated femoral necks with coxa valga, scoliosis), mild platyspondyly, short trunked short stature, and amelogenesis imperfecta that has material basis in autosomal recessive inheritance of homozygous or compound heterozygous mutation in the latent transforming growth factor beta binding protein 3 gene (LTBP3) on chromosome 11q13.
Identifier: DOID:0090143
Synonyms: DASS; dental anomalies and short stature; platyspondyly with amelogenesis imperfecta; selective tooth agenesis 6; skeletal dysplasia with amelogenesis imperfecta and platyspondyly; STHAG6
Parent terms: is a brachyolmia; is a autosomal recessive disease; is a amelogenesis imperfecta; is a syndrome
